# nitrendipine

Organism: Rattus norvegicus
Source: DrugCentral

Targets (4):
- Adora1 (adenosine A1 receptor): pKi 5.05; gpcr
- Adora2a (adenosine A2a receptor): pKi 4.64; gpcr
- Cacna1c (calcium voltage-gated channel subunit alpha1 C): gating inhibitor; pIC50 6; ion channel
- Cacna1s (calcium voltage-gated channel subunit alpha1 S): gating inhibitor; pIC50 6; ion channel
